PMC2228275__F3
Homo sapiens, Harmonizome dataset PFOCR Pathway Figure Associations 2024

A signaling network links genes regulated by GCs in CEM cells (Pathway Figure Optical Character Recognition, )

Study: PMC2228275
Link: https://pfocr.wikipathways.org/figures/PMC2228275__F3.html
Set type: pathway
Association: protein-pathway associations extracted from figures in published literature
Measurement: association by literature curation

Genes (9):
- YAF2 (YY1 associated factor 2)
- TAGLN2 (transgelin 2)
- PIAS2 (protein inhibitor of activated STAT 2)
- HDAC1 (histone deacetylase 1)
- NME1 (NME/NM23 nucleoside diphosphate kinase 1)
- MTHFD1 (methylenetetrahydrofolate dehydrogenase, cyclohydrolase and formyltetrahydrofolate synthetase 1)
- ID1 (inhibitor of DNA binding 1)
- SRM (spermidine synthase)
- CALR (calreticulin)
